Organism: Homo sapiens
Source: Comparative Toxicogenomics Database

Marker or mechanism genes (18):
- ACTA2 (actin alpha 2, smooth muscle): PMID 24706986
- CCN1 (cellular communication network factor 1): PMID 27482699
- CCN2 (cellular communication network factor 2): PMID 24706986
- CD247 (CD247 molecule): PMID 20383147
- CNR1 (cannabinoid receptor 1): PMID 27228633
- CNR2 (cannabinoid receptor 2): PMID 27228633
- COL1A2 (collagen type I alpha 2 chain): PMID 24706986
- FSTL1 (follistatin like 1): PMID 27482699
- HDAC5 (histone deacetylase 5): PMID 27482699
- HLA-DQB1 (major histocompatibility complex, class II, DQ beta 1): PMID 20383147
- IRF5 (interferon regulatory factor 5): PMID 20383147
- NECTIN2 (nectin cell adhesion molecule 2): PMID 27482699
- PSORS1C1 (psoriasis susceptibility 1 candidate 1): PMID 21750679
- RHOB (ras homolog family member B): PMID 21750679
- S1PR5 (sphingosine-1-phosphate receptor 5): PMID 29033951
- SIRT7 (sirtuin 7): PMID 25707573
- STAT4 (signal transducer and activator of transcription 4): PMID 20383147
- TNIP1 (TNFAIP3 interacting protein 1): PMID 21750679

Therapeutic target genes (1):
- SIRT1 (sirtuin 1): PMID 25707573

Disease: Scleroderma, Systemic
Identifier: MESH:D012595
